# abnormal cochlear hair cell development

Organism: Mus musculus (genes given as human orthologs)
Source: Harmonizome dataset MPO Gene-Phenotype Associations
Set type: phenotype
Association: gene-phenotype associations from phenotyping studies of knockout mice
Measurement: association by various assays depending on phenotype

atypical initial production, differentiation, migration or maturation of the sensory epithelial cells of the cochlea (Mammalian Phenotype Ontology, MP_0004589)

Genes (9):
FGFR1, POU4F3, NR2F1, TRIOBP, IGF1R, SRRM4, MYO6, GFI1, FGF20

Link: http://www.informatics.jax.org/searches/Phat.cgi?id=MP:0004589
